G99966GV
Homo sapiens, Enrichr library GlyGen Glycosylated Proteins 2022

Set type: proteins carrying a glycan
Resource: https://www.glygen.org/

Genes (20):
MPZ PZP CTSC PLTP OLFML3 ST3GAL6 ARSD CLU PIGR THBS1 GFRA1 JCHAIN UMOD WFDC2 COL12A1 GOLM1 PTGDS ITGA1 PIP KLK3
